Gene list: protein K63-linked deubiquitination
Species: Homo sapiens
Database: Harmonizome dataset GO Biological Process Annotations 2025
Description: A protein deubiquitination process in which a K63-linked ubiquitin chain, i.e. a polymer of ubiquitin formed by linkages between lysine residues at position 63 of the ubiquitin monomers, is removed from a protein. (Gene Ontology, GO_0070536)
Link: http://amigo.geneontology.org/amigo/term/GO:0070536
Set type: biological process
Association: gene-biological process associations from curated gene annotations
Measurement: association by literature curation

Genes (24):
- ATXN3 (ataxin 3)
- USP9X (ubiquitin specific peptidase 9 X-linked)
- BRCC3 (BRCA1/BRCA2-containing complex subunit 3)
- SHMT2 (serine hydroxymethyltransferase 2)
- USP8 (ubiquitin specific peptidase 8)
- OTUD4 (OTU deubiquitinase 4)
- USP13 (ubiquitin specific peptidase 13)
- OTUD5 (OTU deubiquitinase 5)
- BABAM2 (BRISC and BRCA1 A complex member 2)
- ABRAXAS2 (abraxas 2, BRISC complex subunit)
- USP27X (ubiquitin specific peptidase 27 X-linked)
- CYLD (CYLD lysine 63 deubiquitinase)
- SPATA2 (spermatogenesis associated 2)
- USP33 (ubiquitin specific peptidase 33)
- ZRANB1 (zinc finger RANBP2-type containing 1)
- OTUD7B (OTU deubiquitinase 7B)
- USP25 (ubiquitin specific peptidase 25)
- OTUD1 (OTU deubiquitinase 1)
- USP20 (ubiquitin specific peptidase 20)
- USP17L2 (ubiquitin specific peptidase 17 like family member 2)
- PSMD14 (proteasome 26S subunit, non-ATPase 14)
- YOD1 (YOD1 deubiquitinase)
- OTUB2 (OTU deubiquitinase, ubiquitin aldehyde binding 2)
- TNFAIP3 (TNF alpha induced protein 3)
